Danon disease
Xenopus laevis, Alliance of Genome Resources disease annotations

A lysosomal storage disease that is characterized by cardiomyopathy, skeletal myopathy and intellectual disability and has material basis in mutations in the LAMP2 gene.

Identifier: DOID:0050437
Synonyms: Antopol disease; glycogen storage cardiomyopathies; glycogen storage cardiomyopathy; glycogen storage disease IIB; Glycogen Storage Disease Limited to the Heart; glycogen storage disease type 2B
Parent terms: is a cardiomyopathy; is a X-linked dominant disease; is a glycogen storage disease; is a lysosomal storage disease; is a X-Linked Intellectual Developmental Disorders
Evidence codes: IEA electronic annotation

Associated genes (2):
- lamp2.L (lysosomal-associated membrane protein 2 L homeolog): implicated via orthology, IEA based on LAMP2 (Hsa)
- lamp2.S (lysosomal-associated membrane protein 2 S homeolog): implicated via orthology, IEA based on LAMP2 (Hsa)
